ZNF438 (zinc finger protein 438)
Homo sapiens, ChEA3 tissue library, breast

Content: genes co-expressed with the factor in samples of this tissue

Co-expressed genes (300):
PF4, FAM81B, AC007906.1, PPBPP2, PXT1, MTRNR2L7, ANKDD1B, ENKUR, RGS10, TM6SF1, HEMGN, PIP4P2, MLH3, AGBL5, GNG8, RP11-1180F24.1, ANKRD55, ACRBP, CARD16, PTP4A2P2, CLEC1B, DAPP1, GP1BA, NRGN, CABP5,
HBQ1, P2RY12, NT5C3A, TNFSF4, LY6G6F, GNG11, CXCR2P1, NAT8B, CMTM5, PTCRA, GRAP2, RP11-578F21.9, AL078584.1, ZMYND12, MORC1, SH3BGRL2, RGS18, TAL1, CCDC175, MPP1, GP9, TRIM40, SLFN14, ARMC3, SCFD2,
RRM2P3, LYPLAL1, GUCY1B1, DDX11L10, GLYATL1P2, OST4, SPX, TZMP1, ACCSL, ALOX12, RP11-142C4.5, MED12L, TMEM140, SUCNR1, EFHC2, CFAP161, BANK1, SNCA, PPBP, GFI1B, NFE2, BEND2, SCGB1C1, MAP3K7CL, GLYATL1P1,
VN1R110P, NT5M, CTD-3092A11.1, CMTM2, GGTA1P, KIF2A, P2RX1, TRBV28, PGBD4P1, TREML1, GATA1, NEXN, WHAMMP2, SLC9A9, AC006116.27, SCGB1C2, ASS1P1, MPIG6B, BIN2, SNAP23, CCT6A2P, RAB37, TLK1, GSTA6P, E2F6P4,
MARCHF2, PF4V1, LIMS1, HACD4, LY6G6D, RGS6, PIP4K2A, FRMD3, MEIS1, TBXAS1, GP6, NPPA, XK, SKAP2, SELP, LGALSL, RP5-1055C14.6, DDX11L9, TRPC2, RAB33A, CAVIN2, OR2B6, GP5, AQP10, PTGS1,
AC093616.4, OR2B2, HTR2A, ARHGAP18, PLEKHA8P1, PPP1R2P1, DDX11L2, FKBP1B, SMPD4P1, RP3-370M22.8, DNM3, RUFY1, GNAZ, ZNF271P, NIPSNAP3B, MYCT1, DCLRE1A, MMRN1, MAX, NCBP2L, TUBB1, RP11-142C4.4, RP11-798K23.5, CGRRF1, KIF28P,
LSMEM1, TBPL1, ICAM2, FO538757.2, RNF212B, NCOA4, P2RY1, DAMA-236L13.19, F13A1, MCEMP1, CNST, PKHD1L1, MPL, ITGB3, SAXO6, PRR29, SMIM5, XXBAC-BPG32J3.20, ELOVL7, CTD-3214H19.16, PTGES3L-AARSD1, MFAP3L, MFSD2B, CKLF-CMTM1, RP11-578C11.2,
NIFKP3, H2AC6, TRIM58, RSU1, ARL15, TRAPPC3L, GCSAML, STMP1, GMPR, TSPAN33, ARHGAP6, TTC33, RP11-632K20.2, LPAR5, SPANXN4, THEM5, HGD, PRIMPOL, EFCAB13, RAB4A, RP11-550F7.1, SMOX, PAIP2, TRBV7-5, SVIP,
HEXIM2, PGRMC1, TP53TG3D, EGF, DDX11L1, TRBV5-4, CPNE5, VSIG2, ZGLP1, TLR5, CAMTA1, CCT6A3P, DYNLT5, AC006116.22, NPL, NT5C3AP1, CDH20, BTK, FCER1G, RSPH14, PRUNE1, TMSB4Y, H3P16, PVALB, AKAP19,
LOC100421166, MAPRE2, RP11-632K20.7, RARRES2P4, LIMS3, FERMT3, LEPROT, CRBN, CETP, GPR55, PLEK, PCGF5, FAM187B2P, PDE6H, CD226, C1GALT1P2, BMP6, CDC14B, MFSD1, NDUFA6, GPSM3, FAM30B, SLC35D3, DOK2, FTH1P11,
ZNF542P, SWI5, CATSPER1, CETN4P, SSX2IP, GET1, BEX3, RP13-512J5.1, H3C10, RARRES2P1, OR7E36P, GAS2, RP3-399J4.1, RPL37AP1, H2BC16P, CLEC12A, RFESD, ATL1, TSPAN2, PSTPIP2, C11orf21, VEPH1, TRIM10, DRC7, PLAAT1,
PARVB, SUSD1, EMC3, MMD, DMTN, IL7, XPNPEP1, BBOF1, FAM30C, YPEL5, ABCC4, LY6G6E, DAB2, ADGRE1, LAMP5, AP000705.8, ARL6IP5, SNRPN, PCNP, AF146191.1, FAXDC2, RIOK3, SNN, TPT1P4, OR2W3
